# CARS

Organism: Homo sapiens
Source: miEAA, miRTarBase mature

microRNAs (4):
hsa-miR-155-5p, hsa-miR-30a-5p, hsa-miR-652-3p, hsa-miR-92a-3p
